# Peroxidases

Organism: Homo sapiens
Source: Enrichr library PhenGenI Association 2021
Set type: genes mapped to variants associated with a trait
Resource: https://www.ncbi.nlm.nih.gov/gap/phegeni

Genes (11):
ATP6V1B2, CFH, GALNT2, HMGN2P19, LZTS1, MPO, NOTCH4, SIRPB2, SMG8, TAF5L, TSPOAP1
